Organism: Homo sapiens
Source: ChEA3 tissue library, skin
Content: genes co-expressed with the factor in samples of this tissue

Co-expressed genes (300):
GSDMB, ZNF766, DRAXIN, ZNF101, FFAR2, RP11-646I6.3, ZNF875, CENPK, ZNF257, PDE4C, ZNF93, ZNF611, USHBP1, ZBTB8B, LCTL, C2orf92, PTRH2, ZNF714, ZNF674, CEP43, CHST6, ZNF200, ARID2, FER1L5, ZNF738,
RP11-586D19.1, ZNF788P, SPC25, PTGES3L, NIBAN3, AP3B2, ZNF891, RNFT2, SIGLEC10, GP2, ZNF724, CA5A, TMEM145, PLEKHD1, AC009967.3, RAB42, ZNF253, SCHIP1, MOGAT3, MMS22L, HCAR1, SCLY, CDH7, ZNF430, CTD-2521M24.4,
ZNF8, PCLAF, SPIB, ZNF396, ZNF774, DIAPH3, RIMKLA, RP11-111M22.2, RP11-402J6.3, FTLP4, TRIM73, ZNF850, ZNF141, ZNF382, DDX25, PDCD6IPP2, ZNF554, TCF23, ZNF620, CHAF1B, LINC02210, HINFP, NR5A2, ZGRF1, RP11-90P5.1,
ATCAY, ZNF549, ZNF713, OR7D2, CYP1A2, MEFV, IZUMO2, HAMP, NMNAT1, F2RL3, AFG3L1P, PRLHR, MTBP, AP4S1, TPTE2P2, OLA1P3, ZNF169, DHODH, RBM43, ZNF835, SLC19A3, RBFOX3, CEACAM22P, RP11-804H8.5, RSKR,
RP4-631H13.6, SLC13A5, ZNF483, RP11-307A17.2, C5AR2, ANAPC4, ZNF566, UBE2Q2P2, PA2G4P4, ZSCAN2, CTCFL, ZNF527, NPAP1, ANXA13, ZNF506, PAAF1, ZNF519, RP11-286N22.8, ADGRG2, SCAND2P, LRRC57, DNTTIP2, KB-1980E6.2, TMEM266, ZNF320,
CCNB3P1, WDR76, AC016712.1, ADGRD2, MOBP, PTCHD1, NOTO, MIS18BP1, CDH12, LRRC74B, ZNF90, NUP42, TIPE1, GSTT4, SLC29A4, CACNG8, ZNF765, DAND5, FANCD2, GEMIN6, CFAP74, ZNF793, C8orf34, RPL5P13, KIF6,
ASRGL1, MS4A10, RP11-229P13.2, ZNF383, GABPB1, CTC-281F24.3, CLNK, TVP23C, AC006461.2, MRPS17P1, KLB, SPIRE2, RP11-58E21.1, FBXW10, ZNF556, EXOSC9, CMC2, FFAR4, HMGB1P8, ZNF20, CCDC77, LA16C-431H6.6, GTF2H2, ZNF844, RP5-1000K24.2,
TMEM191C, RP11-231P20.2, DNAJC5B, ATP1A4, TYW5, AKAP5, ACSL6, GPR83, AC003989.3, NANOG, MTCO1P25, SCIMP, SRARP, SPACA6, ST18, PDZD7, TMEM116, METTL2B, ZBTB3, MKRN9P, HELLS, OPRD1, IL12RB1, SAG, NLRP12,
KCTD19, RHEX, GUSBP2, CNR2, SLC27A5, SLC36A2, SLC11A1, RHBG, ASB18, SCN3B, STMND1, ACOXL, RP11-346I3.2, FRRS1L, MANSC1, SSTR2, YWHAQP5, MPLKIP, ZNF154, SCRG1, IZUMO1, CCDC90B, ZNF557, ZNF681, ACBD7,
PSPN, ZNF829, FAM227A, SFXN2, NUGGC, AC005281.1, WDR97, ABHD1, NOX1, PRSS40A, B3GALT1, RP5-859M6.1, AC074019.2, FTLP10, GPR82, POLK, SYCP1, NDUFAF7, EFCAB11, OTUD6A, QTRT2, FCAR, GOLGA6L22, EXOSC8, SPMIP5,
HIF3A, EYS, TAF8, CFAP92, PLA2G2C, FBXO25, ZNF730, RANBP17, METTL2A, RPAIN, ZBTB25, SEPTIN7P2, CHRNB4, EMC3-AS1, CRX, PCYT1B, DGKB, PPP5D1P, AMD1P4, AICDA, AGMAT, KIR3DX1, EFCAB5, ZBTB8A, FAM124A,
SFXN5, RP11-44F14.1, IAPP, MTO1, XKR5, AC074141.3, NPFFR1, RPL21P135, AP006285.1, AP006285.2, CMB9-22P13.1, CABP4, SLC28A2, RP11-15G8.1, RP11-44M6.3, NCMAP, RPS6KL1, ZNF625, TAS2R19, DIP2C-AS1, TLCD3B, SLC26A8, HMGB1P39, ZNF492, TFAP4

Transcription factor: ZNF85 (zinc finger protein 85)
